Organism: Gallus gallus
Source: Gene Ontology annotations
Aspect: molecular function
Evidence codes: IBA biological aspect of ancestor

Genes annotated directly (2):
- A0A8V0YZH6: enables, IBA
- CFH: enables, IBA

GO term: complement component C3b binding
Binding to a C3b product of the complement cascade.
Identifier: GO:0001851
Parent terms: is a opsonin binding; is a complement binding
